SUMO activating enzyme activity
Danio rerio, Gene Ontology annotations

Catalysis of the activation of the proteolytically processed small ubiquitin-related modifier SUMO, through the formation of an ATP-dependent high-energy thiolester bond.

Identifier: GO:0019948
Synonyms: SMT3 activating enzyme; SUMO E1 activator enzyme
Parent terms: is a ubiquitin-like modifier activating enzyme activity
Aspect: molecular function
Evidence codes: IBA biological aspect of ancestor; IEA electronic annotation; ISS sequence or structural similarity

Genes annotated directly (2):
- uba2 (ubiquitin-like modifier activating enzyme 2): enables, IEA; ISS; IBA
- sae1 (SUMO1 activating enzyme subunit 1): contributes to, ISS | enables, IBA
